Disease: Bethlem myopathy 1B
Species: Homo sapiens
Database: Alliance of Genome Resources disease annotations
Description: A Bethlem myopathy that has material basis in heterozygous, compound heterozygous, or homozygous mutation in the COL6A2 gene on chromosome 21q22.
Identifier: DOID:0061199
Synonyms: BTHLM1B
Parent terms: is a Bethlem myopathy; is a autosomal dominant disease; is a autosomal recessive disease
Evidence codes: IAGP association of genotype and phenotype

Associated genes (1):
- COL6A2 (collagen type VI alpha 2 chain): implicated, IAGP
